# somatic diversification of immunoglobulins

Organism: Xenopus laevis
Source: Gene Ontology annotations
Aspect: biological process
Evidence codes: IEA electronic annotation

The somatic process that results in the generation of sequence diversity of immunoglobulins.

Genes annotated directly: acts upstream of or within, IEA (4):
aicda.L, aicda.S, rev1.L, rev1.S

Further genes annotated to more specific terms (8):
- batf.L (basic leucine zipper transcription factor, ATF-like L homeolog)
- hmces.L (5-hydroxymethylcytosine binding, ES cell specific L homeolog)
- nbn.L (nibrin L homeolog)
- rnf168.L (ring finger protein 168, E3 ubiquitin protein ligase L homeolog)
- rnf8.L (ring finger protein 8, E3 ubiquitin protein ligase L homeolog)
- rnf8.S (ring finger protein 8, E3 ubiquitin protein ligase S homeolog)
- samhd1.L (SAM domain and HD domain 1 L homeolog)
- sanbr.L (SANT and BTB domain regulator of CSR L homeolog)

Identifier: GO:0016445
Synonyms: somatic diversification of antibodies
Parent terms: is a somatic diversification of immune receptors; part of immunoglobulin production
Child terms with annotated genes: somatic diversification of immunoglobulins involved in immune response (6); somatic hypermutation of immunoglobulin genes (2); somatic recombination of immunoglobulin gene segments (6)
